Organism: Canis lupus familiaris
Source: Gene Ontology annotations
Aspect: molecular function
Evidence codes: IBA biological aspect of ancestor; IEA electronic annotation

Genes annotated directly (4):
- CX3CR1: enables, IEA
- ITGA4 (integrin subunit alpha 4): contributes to, IEA
- ITGAV (integrin subunit alpha V): contributes to, IEA
- ITGB1 (integrin subunit beta 1): contributes to, IBA | enables, IEA

GO term: C-X3-C chemokine binding
Binding to a C-X3-C chemokine; C-X3-C chemokines have three amino acids between the first two cysteines of the characteristic four-cysteine motif.
Identifier: GO:0019960
Parent terms: is a chemokine binding
